# Hemoglobinuria, Paroxysmal

Organism: Homo sapiens
Source: Enrichr library DisGeNET
Set type: genes associated with a disease
Resource: https://www.disgenet.org

Genes (9):
CD55 CD59 HLA-DQA1 HLA-DQB1 HLA-DRB1 PIGA PIGT PLAU TERC
